# BIOCARTA_VITCB_PATHWAY

Organism: Homo sapiens
Source: MSigDB 2026.2.Hs, BioCarta pathways

Vitamin C in the Brain. Vitamin C (ascorbic acid) was first identified by virtue of the essential role it plays in collagen modification, preventing the nutritional deficiency scurvy. Vitamin C acts as a cofactor for hydroxylase enzymes that post-translationally modify collagen to increase the strength and elasticity of tissues. Vitamin C reduces the metal ion prosthetic groups of many enzymes, maintaining activity of enzymes, also acts as an anti-oxidant. Although the prevention of scurvy through modification of collagen may be the most obvious role for vitamin C, it is not necessarily the only role of vitamin C. Svct1 and Svct2 are ascorbate transporters for vitamin C import into tissues and into cells. Both of these transporters specifically transport reduced L-ascorbic acid against a concentration gradient using the intracellular sodium gradient to drive ascorbate transport. Svct1 is expressed in epithelial cells in the intestine, upregulated in cellular models for intestinal epithelium and appears to be responsible for the import of dietary vitamin C from the intestinal lumen. The vitamin C imported from the intestine is present in plasma at approximately 50 uM, almost exclusively in the reduced form, and is transported to tissues to play a variety of roles. Svct2 imports reduced ascorbate from the plasma into very active tissues like the brain. Deletion in mice of the gene for Svct2 revealed that ascorbate is required for normal development of the lungs and brain during pregnancy. A high concentration of vitamin C in neurons of the developing brain may help protect the developing brain from free radical damage. The oxidized form of ascorbate, dehydroascorbic acid, is transported into a variety of cells by the glucose transporter Glut-1. Glut-1, Glut-3 and Glut-4 can transport dehydroascorbate, but may not transport significant quantities of ascorbic acid in vivo.

Members (11):
COL4A4, COL4A5, SLC23A2, SLC2A3, COL4A2, P4HB, SLC23A1, COL4A3, COL4A1, SLC2A1, COL4A6
